# muscle cell cellular homeostasis

Organism: Gallus gallus
Source: Gene Ontology annotations
Aspect: biological process
Evidence codes: IBA biological aspect of ancestor; IEA electronic annotation

The cellular homeostatic process that preserves a muscle cell in a stable functional or structural state.

Genes annotated directly (1):
- BAG3 (BCL2 associated athanogene 3): involved in, IBA; IEA

Genes annotated directly: involved in, IEA (4):
CHRNA1, LARGE1, MSTN, PFKM

Identifier: GO:0046716
Parent terms: is a cellular homeostasis
